Relations of Homo sapiens HMGCR in curated interaction databases, through Pathway Commons

HMGCR interacts with ACVR1C (BioGRID) [PMID 33961781]; ADCY9 (BioGRID) [PMID 33961781]; ADGRG5 (IntAct/BioGRID) [PMID 28514442, 33961781]; AMFR (IntAct/BioGRID) [PMID 16168377, 21343306, 32614325]; ATP1B3 (BioGRID) [PMID 26186194, 33961781]; ATP2A1 (BioGRID) [PMID 34079125]; AUP1 (BioGRID) [PMID 23223569]; AVPR2 (BioGRID) [PMID 33961781]; B3GAT3 (BioGRID) [PMID 26186194]; BTN2A1 (BioGRID) [PMID 26186194]; BTNL3 (BioGRID) [PMID 33961781]; C3orf18 (BioGRID) [PMID 33961781]; C3orf52 (BioGRID) [PMID 33961781]; CANX (BioGRID) [PMID 35271311]; CCDC107 (BioGRID) [PMID 33961781]; CCR6 (BioGRID) [PMID 33961781]; CD209 (IntAct/BioGRID) [PMID 26186194, 28514442, 33961781]; CDK5RAP2 (IntAct) [PMID 35709258]; CHRNA9 (BioGRID) [PMID 26186194]; CHRND (BioGRID) [PMID 33961781]; CKAP4 (BioGRID) [PMID 34079125]; CLGN (BioGRID) [PMID 33961781]; CLUAP1 (BioGRID) [PMID 29615496]; CYP19A1 (BioGRID) [PMID 33961781]; CYP2C18 (BioGRID) [PMID 33961781].
HMGCR interacts with DCUN1D1 (IntAct/BioGRID) [PMID 21145461]; DGCR2 (BioGRID) [PMID 33961781]; DNA2 (IntAct/BioGRID) [PMID 28514442, 33961781]; ELOB (BioGRID) [PMID 31253590]; ENTREP1 (BioGRID) [PMID 26186194]; ERLIN2 (IntAct/BioGRID) [PMID 17502376, 21343306]; EVA1B (BioGRID) [PMID 33961781]; FAF2 (BioGRID) [PMID 26186194]; GABRA6 (IntAct/BioGRID) [PMID 28514442, 33961781]; GJD3 (BioGRID) [PMID 34079125]; GPR17 (BioGRID) [PMID 33961781]; HEPACAM2 (BioGRID) [PMID 26186194]; IL17RA (BioGRID) [PMID 33961781]; INSIG1 (BioGRID/HPRD) [PMID 12535518, 16168377, 19458199, 20458442, 21343306, 23223569 and 1 more]; INSIG2 (BioGRID) [PMID 24371122]; INSRR (BioGRID) [PMID 33961781]; KCNK16 (BioGRID) [PMID 26186194]; KCNS3 (IntAct/BioGRID) [PMID 28514442, 33961781]; KIF20A (BioGRID) [PMID 31586073]; LAMP1 (BioGRID) [PMID 34079125]; LPAR1 (BioGRID) [PMID 26186194]; LPAR2 (BioGRID) [PMID 33961781]; MARCHF3 (BioGRID) [PMID 32614325]; MARCHF4 (BioGRID) [PMID 32614325]; OCIAD1 (BioGRID) [PMID 33961781].
HMGCR interacts with ONECUT1 (BIND) [PMID 14988562]; OR13J1 (BioGRID) [PMID 33961781]; P2RY2 (BioGRID) [PMID 33961781]; P2RY8 (BioGRID) [PMID 33961781]; PCDHB3 (BioGRID) [PMID 33961781]; PCDHGC4 (BioGRID) [PMID 33961781]; PIGH (BioGRID) [PMID 33961781]; PRKACA (HPRD) [PMID 2369897]; PTCHD3 (BioGRID) [PMID 33961781]; PTGIR (IntAct/BioGRID) [PMID 28514442, 33961781]; RIC3 (BioGRID) [PMID 26186194, 33961781]; RNF139 (BioGRID) [PMID 22143767]; RNF148 (BioGRID) [PMID 32614325]; RPN1 (BioGRID) [PMID 32788342, 34079125]; RPN2 (BioGRID) [PMID 34079125]; SCAP (BioGRID) [PMID 33961781]; SEC61B (BioGRID) [PMID 34079125]; SEC62 (BioGRID) [PMID 34079125]; SLC15A3 (IntAct/BioGRID) [PMID 30833792]; SLC24A3 (BioGRID) [PMID 33961781]; SORCS2 (BioGRID) [PMID 33961781]; SPINT2 (BioGRID) [PMID 26186194]; SRPRB (BioGRID) [PMID 26186194]; STARD13 (BIND/IntAct/BioGRID/HPRD) [PMID 14697242]; SYVN1 (IntAct/BioGRID) [PMID 22119785].
HMGCR interacts with TCTN3 (IntAct/BioGRID) [PMID 26638075]; TGOLN2 (BioGRID) [PMID 35696571]; TMEM268 (BioGRID) [PMID 33961781]; TMEM30A (BioGRID) [PMID 26186194]; TMPRSS11B (BioGRID) [PMID 34709727]; TMUB1 (BioGRID) [PMID 35961308]; TRIM67 (BioGRID) [PMID 36215168]; UBC (BioGRID) [PMID 21343306]; UBIAD1 (IntAct/BioGRID) [PMID 23169578, 33961781]; UNC93B1 (IntAct/BioGRID) [PMID 30833792]; UNK (BioGRID) [PMID 25737280]; VCP (IntAct/BioGRID) [PMID 21343306]; VIPR1 (BioGRID) [PMID 33961781]; VIPR2 (BioGRID) [PMID 33961781]; ZNRF4 (BioGRID) [PMID 32614325].